# axial skeleton sacral region

Organism: Mus musculus
Source: Alliance of Genome Resources curated wild-type expression
Aspect: anatomical structure

Genes expressed here (31):
- Apod (apolipoprotein D): (TS23, RNA in situ) PMID:21267068
- Cdh2 (cadherin 2): (TS23, RNA in situ) PMID:21267068
- Cftr (CF transmembrane conductance regulator): (TS22, RNA in situ) PMID:26077908
- Chad (chondroadherin): (TS22, RNA in situ) PMID:26077908
- Cldn1 (claudin 1): (TS23, RNA in situ) PMID:21267068
- Col9a2 (collagen, type IX, alpha 2): (TS23, RNA in situ) PMID:21267068
- Egfr (epidermal growth factor receptor): (TS23, RNA in situ) PMID:21267068
- Epyc (epiphycan): (TS23, RNA in situ) PMID:21267068
- Eva1b (eva-1 homolog B): (TS23, RNA in situ) PMID:21267068
- Fbln5 (fibulin 5): (TS23, RNA in situ) PMID:21267068
- Fbln7 (fibulin 7): (TS23, RNA in situ) PMID:21267068
- Fibin (fin bud initiation factor homolog (zebrafish)): (TS23, RNA in situ) PMID:21267068
- Foxa2 (forkhead box A2): (TS22, RNA in situ) PMID:26077908
- Fzd9 (frizzled class receptor 9): (TS23, RNA in situ) PMID:21267068
- Gdf5 (growth differentiation factor 5): (TS22, RNA in situ) PMID:26077908
- Ihh (Indian hedgehog): (TS22, RNA in situ) PMID:7589793
- Irx2 (Iroquois homeobox 2): (TS23, RNA in situ) PMID:21267068
- Itga10 (integrin, alpha 10): (TS23, RNA in situ) PMID:21267068
- Kdelr2 (KDEL (Lys-Asp-Glu-Leu) endoplasmic reticulum protein retention receptor 2): (TS23, RNA in situ) PMID:21267068
- Loxl3 (lysyl oxidase-like 3): (TS23, RNA in situ) PMID:21267068
- Meox1 (mesenchyme homeobox 1): (TS20, RNA in situ) PMID:9664688
- Msrb3 (methionine sulfoxide reductase B3): (TS23, RNA in situ) PMID:21267068
- Mtln (mitoregulin): (TS23, RNA in situ) PMID:21267068
- Plod1 (procollagen-lysine, 2-oxoglutarate 5-dioxygenase 1): (TS23, RNA in situ) PMID:21267068
- Rflna (refilin A): (TS23, RNA in situ) PMID:21267068
- Serpina3n (serine (or cysteine) peptidase inhibitor, clade A, member 3N): (TS23, RNA in situ) PMID:21267068
- Slc26a2 (solute carrier family 26 (sulfate transporter), member 2): (TS23, RNA in situ) PMID:21267068; (TS22, RNA in situ) PMID:26077908
- Slc40a1 (solute carrier family 40 (iron-regulated transporter), member 1): (TS23, RNA in situ) PMID:21267068
- Smagp (small cell adhesion glycoprotein): (TS23, RNA in situ) PMID:21267068
- Thbd (thrombomodulin): (TS23, RNA in situ) PMID:21267068
- Vill (villin-like): (TS23, RNA in situ) PMID:21267068

Further genes annotated to more specific terms (41):
- 4930555G01Rik (RIKEN cDNA 4930555G01 gene)
- C1qtnf3 (C1q and tumor necrosis factor related protein 3)
- Clec3a (C-type lectin domain family 3, member a)
- Dpp6 (dipeptidylpeptidase 6)
- Dpt (dermatopontin)
- Esr1 (estrogen receptor 1 (alpha))
- Fam91a1 (family with sequence similarity 91, member A1)
- Fhod3 (formin homology 2 domain containing 3)
- Fosl2 (fos-like antigen 2)
- Gata6 (GATA binding protein 6)
- Gm16434 (predicted gene 16434)
- Gm3099 (predicted gene 3099)
- Gm6676 (predicted gene 6676)
- Gpx7 (glutathione peroxidase 7)
- H2-T10 (histocompatibility 2, T region locus 10)
- H2-T22 (histocompatibility 2, T region locus 22)
- Hoxa11 (homeobox A11)
- Hoxa5 (homeobox A5)
- Hoxb6 (homeobox B6)
- Hoxc10 (homeobox C10)
- Hoxc11 (homeobox C11)
- Hoxc5 (homeobox C5)
- Hoxc6 (homeobox C6)
- Hoxc9 (homeobox C9)
- Hoxd11 (homeobox D11)
- Hoxd4 (homeobox D4)
- Hoxd8 (homeobox D8)
- Iqgap2 (IQ motif containing GTPase activating protein 2)
- Klk10 (kallikrein related-peptidase 10)
- Matn3 (matrilin 3)
- Ndnf (neuron-derived neurotrophic factor)
- Ogn (osteoglycin)
- Pamr1 (peptidase domain containing associated with muscle regeneration 1)
- Pax1 (paired box 1)
- Rarg (retinoic acid receptor, gamma)
- Ribc2 (RIB43A domain with coiled-coils 2)
- Sdc4 (syndecan 4)
- Slc35e3 (solute carrier family 35, member E3)
- Sorbs1 (sorbin and SH3 domain containing 1)
- Srpx (sushi-repeat-containing protein)
- Trpv4 (transient receptor potential cation channel, subfamily V, member 4)

Identifier: EMAPA:17676
Parent terms: part of axial skeleton
Child terms with annotated genes: sacral vertebral pre-cartilage condensation (9); sacral vertebral cartilage condensation (41); sacral vertebra (1)
